Organism: Homo sapiens
Source: Harmonizome dataset GO Biological Process Annotations 2023
Set type: biological process
Association: gene-biological process associations from curated gene annotations
Measurement: association by literature curation

Genes (15):
BGLAP, CSF1R, GREM1, ITGB3, LEP, LEPR, MDK, NF1, S1PR1, SFRP1, SIGLEC15, SLC4A2, SRC, SUCO, SYT7

Gene set: regulation of bone remodeling
Any process that modulates the frequency, rate or extent of bone remodeling, the processes of bone formation and resorption that combine to maintain skeletal integrity. (Gene Ontology, GO_0046850)
Link: http://amigo.geneontology.org/amigo/term/GO_0046850
